Organism: Xenopus tropicalis
Source: Gene Ontology annotations
Aspect: cellular component
Evidence codes: IBA biological aspect of ancestor; ISS sequence or structural similarity

Genes annotated directly (4):
- inpp5f (inositol polyphosphate-5-phosphatase F): is active in, IBA
- cltcl1 (clathrin heavy chain like 1): is active in, IBA
- cltc (clathrin, heavy chain (Hc)): is active in, IBA
- lmbrd1 (LMBR1 domain containing 1): located in, ISS

Further genes annotated to more specific terms (7):
- slc18a3 (solute carrier family 18 (vesicular acetylcholine transporter), member 3)
- ap2a2 (adaptor related protein complex 2 subunit alpha 2)
- ap2a1 (adaptor related protein complex 2 subunit alpha 1)
- ap2m1 (adaptor related protein complex 2 subunit mu 1)
- ston1 (stonin 1)
- ap2s1 (adaptor related protein complex 2 subunit sigma 1)
- ap2b1 (adaptor related protein complex 2 subunit beta 1)

GO term: clathrin-coated endocytic vesicle
A clathrin-coated, membrane-bounded intracellular vesicle formed by invagination of the plasma membrane around an extracellular substance.
Identifier: GO:0045334
Parent terms: is a clathrin-coated vesicle; is a endocytic vesicle
Child terms with annotated genes: clathrin-coated endocytic vesicle membrane (7)
